Compound: ATHRAQUINONES A
Species: Homo sapiens
Database: DGIdb

Targets (10):
- ALOX15 (arachidonate 15-lipoxygenase): DTC
- CBX1 (chromobox 1): DTC
- CYP3A4 (cytochrome P450 family 3 subfamily A member 4): DTC
- FEN1 (flap structure-specific endonuclease 1): DTC
- HPGD (15-hydroxyprostaglandin dehydrogenase): DTC
- HSD17B10 (hydroxysteroid 17-beta dehydrogenase 10): DTC
- KDM4A (lysine demethylase 4A): DTC
- KDM4E (lysine demethylase 4E): DTC
- MAPT (microtubule associated protein tau): DTC
- POLH (DNA polymerase eta): DTC
